Disease: orofaciodigital syndrome XX
Species: Rattus norvegicus
Database: Rat Genome Database disease ontology annotations
Description: An orofaciodigital syndrome that is characterized by bilateral oral clefting, polydactyly/syndactyly, cerebral malformations, cardiac defects, anorectal anomalies, and shortening of the long bones that has material basis in homozygous or compound heterozygous mutation in the RAB34 gene on chromosome 17q11.
Identifier: DOID:0060962
Synonyms: OFD20; OROFACIODIGITAL SYNDROME 20
Parent terms: is a autosomal recessive disease; is a orofaciodigital syndrome
Evidence codes: ISO sequence orthology

Genes annotated directly (1):
- Rab34 (RAB34, member RAS oncogene family): ISO from OMIM; ISO from ClinVar PMID:25741868
